endoneurium
Mus musculus, Alliance of Genome Resources curated wild-type expression

Identifier: EMAPA:37847
Parent terms: is a reticular tissue
Aspect: anatomical structure

Genes expressed here (3):
- Slc16a1 (solute carrier family 16 (monocarboxylic acid transporters), member 1): (TS28, RT-PCR) PMID:25762662; (TS28, immunohistochemistry) PMID:25762662
- Slc16a3 (solute carrier family 16 (monocarboxylic acid transporters), member 3): (TS28, immunohistochemistry) PMID:25762662; (TS28, RT-PCR) PMID:25762662
- Slc16a7 (solute carrier family 16 (monocarboxylic acid transporters), member 7): (TS28, RT-PCR) PMID:25762662
